Organism: Homo sapiens
Source: miEAA, GO Annotations indirect mature

microRNAs (84):
hsa-miR-4536-5p, hsa-miR-5684, hsa-miR-3613-3p, hsa-miR-559, hsa-miR-1251-5p, hsa-miR-1245a, hsa-miR-548w, hsa-miR-93-5p, hsa-miR-1287-3p, hsa-miR-548l, hsa-miR-548d-5p, hsa-miR-548aq-5p, hsa-miR-141-5p, hsa-miR-5590-3p, hsa-miR-548ap-5p, hsa-miR-6783-5p, hsa-miR-20b-5p, hsa-miR-548ak, hsa-miR-4701-3p, hsa-miR-548j-5p, hsa-miR-6851-5p, hsa-miR-1293, hsa-miR-625-3p, hsa-miR-4509, hsa-miR-106a-5p,
hsa-miR-6792-5p, hsa-miR-548as-5p, hsa-miR-548ab, hsa-miR-548i, hsa-miR-6756-5p, hsa-miR-4756-3p, hsa-miR-3165, hsa-miR-3689d, hsa-miR-548am-5p, hsa-miR-363-5p, hsa-miR-4744, hsa-miR-203b-5p, hsa-miR-4259, hsa-miR-548bb-5p, hsa-miR-6718-5p, hsa-miR-6777-3p, hsa-miR-8071, hsa-miR-4708-5p, hsa-miR-106b-5p, hsa-miR-548au-5p, hsa-miR-17-5p, hsa-miR-519d-3p, hsa-miR-192-5p, hsa-miR-1262, hsa-miR-6745,
hsa-miR-548av-5p, hsa-miR-548ae-5p, hsa-miR-548c-5p, hsa-miR-6769a-3p, hsa-miR-20a-5p, hsa-miR-548ay-5p, hsa-miR-6766-5p, hsa-miR-323a-5p, hsa-miR-21-5p, hsa-miR-3943, hsa-miR-548o-5p, hsa-miR-4460, hsa-miR-548y, hsa-miR-8054, hsa-miR-505-3p, hsa-miR-615-3p, hsa-miR-548h-5p, hsa-miR-7847-3p, hsa-miR-2355-5p, hsa-miR-142-5p, hsa-miR-6880-5p, hsa-miR-6741-5p, hsa-miR-548ar-5p, hsa-miR-4323, hsa-miR-548k,
hsa-miR-4483, hsa-miR-548a-5p, hsa-miR-4286, hsa-miR-6736-5p, hsa-miR-6731-3p, hsa-miR-548b-5p, hsa-miR-548ad-5p, hsa-miR-140-5p, hsa-miR-876-3p

microRNA set: cellular response to interleukin-12 (GO:0071349)
